replication fork arrest at rDNA repeats
Schizosaccharomyces pombe, Gene Ontology annotations

A process that impedes the progress of the DNA replication fork at natural replication fork pausing sites within the eukaryotic rDNA repeat spacer.

Identifier: GO:0031582
Synonyms: replication fork arrest at ribosomal DNA repeats; replication fork blocking at rDNA repeats
Parent terms: is a maintenance of rDNA; is a replication fork arrest
Aspect: biological process
Evidence codes: IDA direct assay; IMP mutant phenotype

Genes annotated directly (3):
- mrc1 (claspin): involved in, IMP PMID:26201080
- reb1 (RNA polymerase I transcription termination factor/ RNA polymerase II transcription factor Reb1): involved in, IMP PMID:14673172
- sap1 (switch-activating protein Sap1): involved in, IDA PMID:16166653; IMP PMID:16195226
